Organism: Homo sapiens
Source: Harmonizome dataset CTD Gene-Chemical Interactions
Set type: chemical
Association: gene-chemical associations by manual literature curation
Measurement: association by literature curation

Genes (17):
ACE, ACHE, AGT, CD2AP, EDN1, GH1, HAVCR1, HPSE, IGFBP1, MMP2, MPO, NPHS1, NPHS2, NPPA, REN, TIMP1, VEGFA

Gene set: Lisinopril
A dipeptide that has formula C21H31N3O5. (Chemical Entities of Biological Interest Ontology, CHEBI_43755)
Link: http://ctdbase.org/detail.go?type=chem&acc=D017706
